Organism: Homo sapiens
Source: miEAA, NPInter precursor

microRNAs (1):
hsa-mir-210

microRNA set: hsa-miR-486-3p
